# NAD+ poly-ADP-ribosyltransferase activity

Organism: Gallus gallus
Source: Gene Ontology annotations
Aspect: molecular function
Evidence codes: IBA biological aspect of ancestor; IDA direct assay; IEA electronic annotation; ISS sequence or structural similarity

Catalysis of the reaction: NAD+ + (ADP-D-ribosyl)(n)-acceptor = nicotinamide + (ADP-D-ribosyl)(n+1)-acceptor.

Genes annotated directly (6):
- ART1F (ADP-ribosyltransferase 1F): enables, IDA PMID:7961658; IDA (occurs in extracellular region; has input UniProtKB:P08940; occurs in extracellular region; has input LECT2) PMID:9010772; IBA; IEA
- SIRT2 (sirtuin 2): enables, IEA
- ART1E (ADP-ribosyltransferase 1E): enables, IDA PMID:7961658; IDA (occurs in extracellular region; has input UniProtKB:P08940; occurs in extracellular region; has input LECT2) PMID:9010772; IBA; IEA
- PARP1 (poly(ADP-ribose) polymerase 1): enables, IEA; IBA; ISS
- ZAP1 (zinc finger antiviral protein 1): enables, IEA
- ART1B (ADP-ribosyltransferase 1B): enables, IEA

Genes annotated directly: enables, IEA; IBA (13):
- PARP9 (poly(ADP-ribose) polymerase family member 9)
- PARP4 (poly(ADP-ribose) polymerase family member 4)
- PARP8 (poly(ADP-ribose) polymerase family member 8)
- PARP12 (poly(ADP-ribose) polymerase family member 12)
- TIPARP (TCDD inducible poly(ADP-ribose) polymerase)
- PARP16 (poly(ADP-ribose) polymerase family member 16)
- PARP11 (poly(ADP-ribose) polymerase family member 11)
- A0A8V0ZF08
- A0A8V0ZUP5
- TNKS (tankyrase)
- TNKS2 (tankyrase 2)
- PARP3 (poly(ADP-ribose) polymerase family member 3)
- PARP6 (poly(ADP-ribose) polymerase family member 6)

Genes annotated directly: enables, IBA; IEA (6):
ART1, ART1A, ART1C, ART1D, ART4, SIRT4

Identifier: GO:0003950
Synonyms: NAD ADP-ribosyltransferase activity
Parent terms: is a pentosyltransferase activity
